Organism: Homo sapiens
Source: GeneSigDB
Tissue: Leukemia
Study organism: Human
Platform: affy_U133A
Source paper: PMID 18410693, TableS41

Genes (71):
PARP1, CYRIA, ZNF618, SYNPO, NID2, ANKS1B, TMEM131L, FAT1, THYN1, CD58, SNAP23, SESN1, TSPAN17, MME, CMTM8, PRR5, GLT1D1, CMTM3, SLC27A2, B3GALNT2, APBB2, ELOVL5, GNAQ, RNASET2, IGSF3,
GALNT1, EVI2A, MTCL1, SYT1, KANK1, SORBS1, PTBP2, VPS26B, SLAMF1, MAPKAPK2, IRAG2, ARL4C, HPCAL1, SOCS2, MPP7, PBX1, MSN, KIAA0040, EAF2, GOLGA3, CIRBP, GNPTAB, LRRC15, FAM3C, ARHGAP45,
PITPNC1, SUSD6, SCCPDH, DESI2, PLEKHF2, TRIB2, FKBP5, HTRA3, ACAD8, ARHGAP27, PNP, EFR3A, SS18L2, WNT16, HMX2, FLI1, NCAPD3, MERTK, PHACTR3, THEMIS2, HIP1R

Signature: Leukemia_Kiiveri08_100genes_E2A-PBX1Tree
Table S4 Top 100 chi-square probe sets selected for E2A-PBX1 in decision tree format
